signet ring cell adenocarcinoma
Rattus norvegicus, Rat Genome Database disease ontology annotations

An adenocarcinoma that derives from epithelial cells originating in glandular tissue, which have signet ring appearance.

Identifier: DOID:3493
Synonyms: signet ring carcinoma; signet ring cell carcinoma
Parent terms: is a adenocarcinoma; is a Cystic, Mucinous, and Serous Neoplasms
Child terms with annotated genes: colon signet ring adenocarcinoma (1); Krukenberg carcinoma (1)
Evidence codes: ISO sequence orthology

Genes annotated directly (2):
- Tff1 (trefoil factor 1): ISO PMID:18283638
- Rnf43 (ring finger protein 43): ISO from ClinVar PMID:25344691

Further genes annotated to more specific terms (2):
- Runx1 (RUNX family transcription factor 1)
- Cd44 (CD44 molecule)
